SOX17-20123909-XEN-MOUSE
Mus musculus (genes given as human orthologs), Harmonizome dataset ChEA Transcription Factor Binding Site Profiles

Study: PMID:20123909
Set type: transcription factor binding site profile
Association: gene-transcription factor binding site profile associations from low-throughput or high-throughput transcription factor functional studies
Measurement: association by data aggregation

Genes (1825):
APPBP2, ZNF143, LIMS2, CNTNAP2, RAB3IL1, TPCN2, KRT13, DRAM1, IER2, GPR143, PLIN3, VAMP1, RPL38, METTL21A, JUNB, NDUFS2, XPO7, METAP1D, GNAI3, SRSF3, CDC42EP3, STARD13, NSL1, KIAA1328, TGFBR3,
ANKRD50, BUB3, QRICH2, NUP88, TSEN2, KLHDC10, UTF1, AKAP6, AFG3L1P, MTCH2, SLC16A9, NUDCD1, NFATC2, PDLIM1, LRIF1, CASS4, MRPS17, FBXL13, GGNBP2, COX14, SAMM50, VPS26C, IGBP1, SOX5, ELOC,
MEIS1, BOC, AMER1, FAT4, ZBED3, SIX6, CCNA2, HRG, POLD3, TMEM131, LZTS2, DAP, ETFDH, IGF1, VANGL1, DNLZ, ZBTB37, BRMS1, P2RY13, SERINC5, PIK3IP1, KLHL2, ABCD3, DENND2A, FLOT2,
TPP2, NT5M, ZC3H14, TFPT, MAP2K4, FUCA1, CTF1, UBA3, ERCC1, BCAR1, BCCIP, ATPAF2, ATOSB, ING4, NCAPD3, PRPF39, ARNT, WDFY2, VMAC, HEY2, H4C11, AHSA1, RPF2, POU4F3, GSS,
TOP1, ADAMTSL5, ADPRHL1, CTU1, EDN1, PNRC2, AP1S3, PPP2R3C, KCTD11, EDNRA, RAD54L, TARDBP, NDUFS1, NUAK1, TMED2, SFSWAP, ZNF585A, CASQ2, ZMPSTE24, NEK8, ERP27, OIP5, SCAF4, ZNF524, GOLGA4,
AARS1, RTCA, PER2, ATG10, DNMBP, SIN3A, TSPYL2, RIBC1, KITLG, ALG3, EIF4A1, SMPD4, TCF4, APTX, TEAD1, RAB17, SMYD2, MCEMP1, TOP6BL, YTHDF1, IFITM2, SRC, MTFP1, PDE12, NDRG1,
HBP1, LFNG, RCAN1, MTPAP, CAVIN3, RRM2, ATXN7L1, COX4I1, GFPT2, ACP2, TEX12, ATP8A2, INSR, TRPA1, NDUFAF5, CPEB3, SRRM1, SLC16A13, KDM2B, DNM1, CXCL5, SERAC1, CDCA7, ALOXE3, DPYD,
RAD9B, PDIA4, RABIF, BZW2, ANXA4, MRPS10, ZYX, NCK2, PEX7, SGK1, RPL37, OGA, CCT6B, UPP1, MMP13, TTC14, YTHDF3, SNRNP70, PTH1R, SNX18, HERC4, HAUS7, CLTC, SMOC1, KARS1,
PHYH, GNPTAB, BMPER, RAB21, SMARCC2, DRD1, ING3, RIOX1, VSTM5, LRRC1, CCT7, RBM28, YDJC, INTS9, BHLHE22, ATP6V1F, TMEM60, CTSL, KDSR, MESD, IRF2BP1, MAN1A2, POFUT2, CLNK, SPON2,
RHPN2, PRICKLE1, COLEC10, MRPL1, SSBP3, PRCC, NOP14, RPS5, ELAVL4, TTK, WSB1, RPL3, SNRNP48, KIF23, PPM1L, PNRC1, CCDC174, SH3TC2, ERCC4, MCMBP, STRN3, TPM4, SLCO5A1, USP43, COTL1,
VKORC1L1, C5orf34, HSP90AB1, SESN3, B3GAT2, CNNM2, TMEM70, CCAR1, SLC23A2, SNX4, PPM1K, SEC24B, H3C7, BBX, CTPS1, SUPT5H, ANO10, NUDCD2, ODC1, TYW2, RTF2, RPS11, EZH1, CLIC6, SKAP2,
MVB12A, SH3KBP1, NDRG3, OR2Y1, COX18, TRA2B, ROBO2, ZNF629, MRPS14, CWC27, DHX38, NOL3, FRS2, MYH9, SMG7, NPM2, DMRT1, GSK3B, OSTF1, DUSP12, SLC7A5, SKA2, PPIL4, PHC1, TMEM209,
AGXT2, DAB2, PGA5, IFNK, THRSP, COQ3, BYSL, EMG1, DSCC1, SNX10, DKKL1, SBDS, HES1, UBR2, GRAMD1A, ASNSD1, PEX19, MRPL47, MYBL2, PPP1R3F, SREBF1, AKT1S1, INTS2, ING1, TNS4,
TIGD4, SGMS1, COX20, FANCL, NDUFC1, PDPK1, DENND2C, RABEP1, RTN2, PRP4K, ST3GAL6, C12orf57, STYK1, HM13, ADK, COL27A1, FGFBP3, ALG12, RAB15, NEFL, GPRC5C, TOR3A, DNASE1, ATP5ME, CAPRIN1,
MSX2, REV3L, RPUSD2, LAPTM4A, EPHA4, SCAMP2, WRNIP1, PPME1, RNASE4, PDHB, DNAJC5, ANKRD39, RUFY3, NDFIP1, FRMD8, SPESP1, SH3BP4, PITX2, GAB2, SP8, TMEM185B, NME1, MDGA2, NHERF2, ALDH18A1,
ANKRD46, B4GALT6, CLCN3, NMT1, EXOSC2, CCR2, AP5S1, RPL13A, ESAM, ZFP91, TBC1D32, VPS33A, MITF, DIPK1A, OR5AU1, FAM114A2, ZNF563, CCDC50, RTL5, DCAF13, PCMTD1, ELF5, CLMB, SLC25A51, CTDSPL,
INKA1, HK2, NRF1, OVGP1, OR8B8, ALS2, GTF2A1, VCPIP1, POT1, ZBTB20, ZNF608, UGT2B10, CLPTM1, ERICH2, SUMO1, PLA2G12B, CRYGD, TEX264, SNX5, DDAH1, CEP20, CDK12, TRMT9B, LAMA4, LRRC42,
SEMA6A, TNFSF18, USP5, FLAD1, PTGES3, TM4SF20, PEG3, GPC6, SNN, WDR75, FBXL19, PIP5K1C, SLC39A10, EFNB2, CEP120, TPGS1, CSTF2, NOP58, CLPB, FLRT3, HIP1R, MAK16, NSUN2, RAB7A, TMED4,
YJU2B, WIPI2, DYNC1LI1, RIOX2, LSM3, CACNG3, DNAJC27, GIPC2, TPRA1, SLC68A1, PMP22, SERPINH1, PPP6R3, LYRM1, DAPK1, ZC3HAV1, PREPL, MYL6, CASK, ACTG1, IDH1, PSMB3, RNF128, ZCCHC8, NPY1R,
VIT, GSK3A, YIF1A, TRIM6, CCDC14, G6PC2, CHKA, CTSF, BTN1A1, CHFR, ADSS2, CENPL, G3BP2, FNIP1, NR1H5P, PTK6, EIF3F, YWHAZ, RRP15, ZBTB24, SPTSSA, OSGIN2, ACTN1, LHFPL2, PIK3CB,
ASB4, SELENOP, APLP2, ADD3, CKS1B, USP11, MMP7, IGSF3, SOD1, LIN28A, CIMIP2C, POLG, ENTPD3, SPDEF, SLC31A1, SMARCAL1, STIL, ZYG11B, ERH, DDX3X, TEK, DUS3L, METTL3, SLC38A2, TESK2,
NFE2L1, CCDC157, POGLUT1, EHF, SIAH1, MAP2K5, FLCN, MEX3D, IMP4, TRIM7, MARCKSL1, AFTPH, FRRS1, PTBP1, RNASE6, MSH2, TBC1D19, ZNF689, XKR4, ZNF878, POLE4, CDC20, PDE8A, SECTM1, MON2,
SESN2, B3GNT1, RPL7L1, CARF, H4C8, FAM3C, ID1, CSTF2T, SLC2A1, GALC, ZFHX3, CNOT8, MSH4, WRN, ZMYND8, HSD17B7, SOSTDC1, A4GNT, FBXO28, TBX19, TLK2, C1orf116, APP, MYH4, UBL5,
TACC2, MBP, PDGFRA, ZNF717, CDH15, MXD1, EGFLAM, ZC3H8, PIGV, H2AC12, HDGF, RIN2, SLC9A6, BTF3L4, RGS4, SNAPC5, ZRANB1, SLC25A25, ECT2, TWNK, ZBTB16, NBR1, ADAM9, KLB, PLEKHH3,
AMBRA1, TXNDC15, NOSTRIN, TMX2, C16orf90, CDK2, BACC1, FTH1, AP2B1, TLR1, MVB12B, OPLAH, KLF7, SLC4A9, KLF6, SCAND1, BTN2A2, MIX23, SMU1, KLF3, CUL4B, ONECUT2, PPP1R7, TYW5, COL4A1,
TLE1, NUDT2, CP, HEATR1, THAP2, H2BC26, CABYR, SMARCAD1, C2orf76, NR2C2, ZBTB21, TIGAR, SON, EEF1A1, TENT2, CABLES2, GSTM2, ARFGAP1, HDAC6, CLIC1, LDOC1, CIRBP, MED31, SCNN1G, PRPF18,
CARHSP1, IGSF8, COG3, PPIP5K2, ANAPC13, PPP2R1B, SHH, SYT3, DNAAF6, BCAS3, YLPM1, GDPD5, PLS3, XPO6, SCFD1, LDB1, ARSI, ABCC1, KHDC4, C9orf43, SP2, NRP1, PDCD1LG2, FASTKD2, KL,
ZNF799, RBPMS, TMEM167A, MYNN, ABCC4, COMMD10, MUC6, ZNF597, AGBL5, NAB1, VPS35L, CCN1, PTPRK, ITGB3BP, ANAPC1, FLT3LG, DPAGT1, EEA1, FCRLA, UCHL3, ACOT7, PSAP, AFAP1, P4HA1, SH3PXD2B,
SCGB3A1, PACC1, ISL2, PTMA, DRD3, ATOX1, VAV3, NUF2, NFIA, PTN, EI24, TNKS, RBMX, CHD6, BANP, TBC1D1, CREBRF, TRDMT1, LIPG, FAM168A, ENPP2, ARHGAP12, MSRA, GNAS, NSMAF,
BRMS1L, STOML2, LZTR1, PTOV1, FGF7, CLEC4D, RAB30, PMM2, TMEM242, RND1, GTF3C4, NOLC1, ARHGAP10, PPM1A, GPX2, FMC1, PATL1, TAF7L, AGFG1, IRGC, OS9, MTMR12, MYCN, HYPK, FRAT1,
ELP5, EIF4E2, CDKN2A, PPP1R16B, NUCKS1, VPS50, MCHR1, GNG12, LEAP2, ZNF639, IRAG1, ZNF566, NUDCD3, MOB1A, DHX57, DENND1B, RB1CC1, FKBP8, WARS1, SLC35B4, ADAM19, SNF8, MME, SENP3, SLC15A5,
ATP5IF1, MMP20, PLSCR2, PLEKHG1, AGFG2, CSTL1, BNIP3, ADAMTS10, CCDC150, PPIA, ARL2, ZNF462, SDHC, RXYLT1, CFAP95, MTFR1L, MRPL53, RPS3, ZNF317, PAICS, PRSS12, NXPH1, RYR2, TMEM94, SP1,
SLC9C1, VPS37C, CCR5, PRKCSH, ZC3H11A, FEM1B, SLC39A14, SLC8A1, CAMLG, BIRC2, RAD51B, AQP7, CRADD, GAB1, NUP160, NCAPH2, PYCR3, PCBP1, RAB5B, ZBTB39, RNF103, EEF1AKMT1, SEC23IP, CHGB, FOLR1,
OGT, ARL4D, HGD, OR2AG2, SV2B, CNN3, NUDT12, INCENP, SLC44A1, PLEKHA6, ICE2, CCN2, ACOT9, RAB24, CREB3L2, SOX6, ABHD4, NDUFA13, COPS6, TCEAL9, BBS5, GJA1, TSSK6, SF3B3, SAMHD1,
SEC62, CHRNA5, CDHR1, PLIN2, PPIL3, PARP16, MMD, SEC11C, SMAD2, PDZD7, GDI1, TANGO6, TLNRD1, GLG1, ACOX1, MED6, NASP, RAN, TUBG1, ANXA1, APLF, WIZ, ZNF274, CLPS, C11orf86,
BMPR1A, KDM5C, FOS, LY96, GABPB2, GPSM3, GALNT11, NFAT5, TLR4, LOC100652824, OBP2A, CELSR3, RAB36, RFC1, TXNDC9, PSMA3, KMT2B, PMCH, PHLDB2, CFL1, BAALC, KLHL25, NME7, FKBP1A, POLR2A,
SHCBP1, TCF12, POU2F3, PHF12, DERL1, OSGEPL1, SOX17, SLC25A3, FGFR2, TOMM40, MED24, CLDN12, BET1, COX7B, TMEM11, MTTP, GGPS1, TUBB, POFUT3, PHKA2, ANKFY1, UFC1, SALL4, CAP1, PRXL2A,
DACT1, PTGDR2, STAC2, ITGB6, SMUG1, ZDHHC15, E2F6, UBB, SENP7, RAB1A, ZFYVE1, CCNI, CHST15, HS6ST1, LRPAP1, LAMC1, FAM91A1, EYA3, FBXO15, MRPS18C, TBC1D24, USP38, PLA2G4A, TRIB1, TOB2,
UBALD2, MRPL35, CYB5R4, FTSJ1, WDR3, SLC4A1AP, HSPA9, ARG1, WBP1L, ANXA10, MAP3K2, RCN2, H1-3, OR10J3, MKKS, KPNA3, ZC3HC1, EFNA4, SYNCRIP, SPATS2L, GCNT1, SINHCAF, ADH1A, SLC38A4, CENPO,
TFCP2, MASTL, RPS16, IFT56, PSMD1, GMPPA, ZNF565, UBE2G1, TOMM40L, HSPA13, LMNB1, SAXO6, WASF1, KCNJ2, CPEB4, ARID5B, PGR, SMYD3, PPP2R5B, PRPS2, HMG20A, P3H4, IP6K2, H3-3B, MTMR7,
PCDHGA6, STK16, SDF4, RABGGTB, HNRNPF, ATP1B1, NOSIP, AFG1L, RPSA, FBXO36, PHOSPHO2, FNTB, VSIR, ERAP1, NT5DC3, ACADM, RBBP5, MAT2A, FBXO48, TRIL, ANKRD28, FEM1A, PRPS1, TPX2, PGAM2,
TBCE, TMED10, SMAD4, CTSA, RPL31, TCIM, RWDD3, KMT5A, DCAF11, RPF1, SNRPB2, SH3BP5L, MOBP, SLC25A17, TIMM9, COX7A2, EDA, IGSF11, ASXL2, L3MBTL3, ITPR3, NELFA, CYP4V2, ATP5MK, CEBPE,
NCOA1, NIPAL4, SMYD4, SNX16, C9, GCM1, SLC37A3, PAK2, KIF2A, AP2S1, MYD88, MASP1, CMKLR1, CAMK1D, LNPEP, IDUA, DNAJA2, ETS1, EIF1AX, JPT1, ATAD5, AURKB, SORD, INTU, MAP4K4,
XYLT2, NFKBIZ, TM9SF3, PDCL3, TIMM22, RPS25, USF1, TSNAX, H2AC8, GGA1, PTPRE, CDC6, ADCY8, EPC1, HCFC1, ATP6V0D1, CLN3, KLRC1, SIPA1, ARRB2, PACSIN2, MAN1A1, HDLBP, NCAPH, SOX3,
TRMT10B, FAM124B, PRDM1, BAG2, TMEM161B, GRIA4, SUCLG2, CEP128, TMEM33, RGL1, SF3B2, PMPCB, UGCG, MNT, PTK2, ALKBH8, POLR2M, KIF21A, POLA2, EIF3B, CCDC63, PRRG4, TNFRSF21, GTF2A2, FYN,
FAM161A, KIFC3, PTPA, HNRNPL, H1-2, RNF5, MAPK8, ITPRID2, CCND2, NDUFS7, RNF146, OR51T1, CDC45, TSN, DEPTOR, GANAB, PGS1, MAEL, EP300, SLC12A9, PLPP3, B9D1, SLC29A2, PCMTD2, SLC40A1,
PIK3C2A, PDK2, CEP57L1, PUS10, RHOQ, FIP1L1, PTPRB, NREP, LMBR1, LAMB1, TBC1D10B, SHMT1, NR5A2, MPND, SPAG7, CD46, OSBPL3, CDKN1B, MSGN1, GARS1, SULF1, CLPTM1L, SREBF2, ST3GAL1, SLC30A10,
ALPK3, C19orf44, SNX9, S100G, RPL10, TMEM154, USP46, METTL4, RARB, TSPAN9, RPS26, MAP2K3, DCAF1, OSR2, PBLD, CDA, MEDAG, RTL3, BLOC1S5, CPSF4L, RLIM, KNTC1, ICA1, RBM4, RAB20,
AARD, RAB11FIP5, ASAH1, PABPN1, PPL, ADGRL4, AASDH, ETF1, SLC24A3, MED4, HYAL2, COX8A, SEL1L, TCEAL8, EGF, ATL2, PCDHB17P, RAB11B, MBL2, SPMIP3, KTN1, PIGC, SFPQ, AHCTF1, C19orf67,
GOLPH3L, RICTOR, PDPN, RUFY2, SRPK2, NEMF, MORF4L1, TMEM218, KRT23, SART3, TMEM123, TBL1XR1, SLC34A2, MAEA, HDAC5, GALNT3, UCK2, BSDC1, ARL8B, PIGB, GCSAM, CCNT2, CC2D1B, ZSCAN2, NFKBIA,
PIEZO2, PSMD8, MELTF, TIMM21, ANK3, ATG2A, SIL1, RNF170, KATNB1, MRPL40, COL4A2, UBXN2A, TFB1M, FKBP7, MTUS1, KCNK13, RSBN1, WNK1, MYO1B, FARSA, HYCC1, TMEM81, ACTL7B, PPP6C, ASB17,
ACTR1B, RFC4, POLR2I, SLC1A3, KRTAP5-1, PPP1R10, MOB4, NTN1, MYH2, SLMAP, DIMT1, PLAA, GIPC1, FHIP2A, EDEM1, MAP1LC3B, INTS14, ROBO1, DEPDC1, SIX1, CDKN2AIP, UBE2D3, MRPL10, FGD3, RAB10,
PLAT, SPPL3, TMEM161A, ERAL1, CMTR1, P2RX4, OR7G1, SNRNP35, PTPN14, MRPL11, TC2N, CHCHD3, PPBP, MINPP1, SNRK, GSTA4, SNX6, HOXC9, GTPBP3, LCORL, PCDHB16, TEX2, RPLP2, MIIP, SNAPC3,
LRIG3, DEDD, TNRC18, IER5L, ZBTB1, SLC20A1, MKLN1, BTC, H2BC21, HACD2, ARL4C, TOX4, SEC24C, BAIAP2, ZFHX2, GALP, FOXA2, GATA4, C9orf40, PDE6C, HAX1, MSH6, E2F3, TRPM2, CDHR3,
MARCHF10, PKIG, C10orf88, SUGP1, PLSCR1, LGI1, C3AR1, THYN1, RANBP10, PMEPA1, NR2E3, BAIAP2L1, CAPN6, GGA2, GJC1, BCAT2, SREK1, ATPAF1, ORM1, LEMD2, CEP170B, PCLAF, HOXD8, NTF3, CUEDC2,
LIFR, IRF2, H2BP2, PTP4A2, RPS27, ZKSCAN1, ABCC5, TCF21, IRX6, CCDC124, TPPP3, HMCN1, ZNF281, IRS1, COPS5, TLR3, RPL27A, LDHAL6B, SPMAP1, RAD23A, ARRDC3, C11orf52, BUB1B, CCNK, PRAG1,
PCOLCE2, FCHO2, ATP7B, AP1S1, EIF3E, HNRNPA1, RSPO2, SPINK1, TAGLN2, RFXAP, CCNT1, GLIPR1L2, SCD, SIRT2, IFNAR1, EBPL, C16orf46, VPS36, OGN, MRPL15, ATG7, GPR180, GNL3L, MYL12A, SLC2A4,
FHAD1, GLIPR1, APCDD1, LEPR, DST, F13B, TOR1AIP1, ASAH2, SLC38A12, PINX1, INIP, OOSP1, EIF4B, EIF4H, ZFP90, GRAMD2B, FABP12, RRS1, ANKH, FOXO3, LPP, UAP1, TRAPPC3, UOX, MGST2,
THUMPD1, CASKIN2, TOR1A, CST3, NLGN1, WWC2, ZBTB44, ZNF408, CISH, P4HA2, SUV39H1, IDO2, SNW1, MED25, RAI14, SRBD1, FNBP4, CFAP300, RCC1L, GTPBP6, MCAM, STRADB, OR51I1, KIF1B, LAMTOR1,
RABEPK, PELP1, ATP5MC2, PAFAH2, TMEM160, UBXN4, NXPE4, GNPNAT1, TMEM101, KDM3A, DCUN1D1, PIK3R3, ETFBKMT, PURA, CSGALNACT2, PCDHGC5, SLX4IP, SELP, SASH1, TIMELESS, RBBP7, PHYHIPL, SLC36A3, ZNF692, TMEM116,
TMED8, MCM3, PHF11, HEATR3, RRM1, HUWE1, ISLR2, C1orf174, BTG2, PIP4P1, LEPROT, CLCN5, DUSP10, RPS20, HEMK2, USE1, UQCRH, CAPN7, ACP1, SLA, LAMA1, NEIL2, RNF32, ARAP3, RBM4B,
SIKE1, GTF2H4, LSG1, FTHL17, AP2M1, CYB5D2, MRPL52, CFL2, SAP18, ATF7IP, PRR14, DYNC2I2, ETV1, AKR1B10, CHST9, AGPAT4, NR1I2, FBLN7, PPP1R21, PLD5, PLEKHF2, PCDHGA1, TFRC, SSTR4, LARP7,
OSBPL1A, ZNHIT3, FTSJ3, MSRB3, ZFAT, MTIF2, ZUP1, VIM, ARHGAP11A, IFT70A, SMIM8, QARS, INO80B, MSANTD4, BAD, TMEM44, EPHB4, CA4, RPL23A, PLPP7, NRP2, SPECC1, TCF3, FHL2, NCAPD2,
POLR2K, SLC36A4, SDAD1, LAIR1, SEMA4G, TARS1, H2BC14, LRRFIP1, MYL3, TRIM25, EMB, TBXAS1, BRF1, BRD1, TEAD4, MBNL2, TEDC2, SPIN4, RPL41, ZCCHC9, ATP6V1B2, RANGAP1, ANKDD1B, TMEM140, PPM1B,
BRWD1, ATAT1, MRPL2, C1orf21, BAZ1B, HASPIN, XRCC4, CD300LG, RARS1, ATP5PO, PLCG1, TOP3A, UNK, CRH, TMEM179B, ENC1, RPA2, MAMSTR, BEND5, SGF29, AFF4, ACIN1, GCNT2, TRIM52, PES1,
TMEM177, PANK1, RELT, PSMC4, MUC19, DDX1, WDR74, SMARCA2, GPSM2, ZFYVE27, SLC38A1, DHCR7, ADM, KTI12, FKBP4, CRYZL1, SHOC2, WDR1, KCNK6, BACE2, PIGQ, CLCN2, CA8, SOX13, RBMS2,
MTF2, HNRNPUL1, PNPLA6, LRRIQ4, NEK7, NDUFS4, CD47, PLET1, VIPR2, SP5, BMAL2, CALD1, SLC39A4, VGLL1, ZNF503, EBAG9, KCNN2, GALK1, S100A1, NCLN, DYNLRB1, LIPH, CITED2, BOLA1, MPLKIP,
SZRD1, PSEN2, CTSB, CLDN11, GPR21, CTNNB1, NF1, RTN4IP1, ZNF676, H4C1, DDX19A, NUP35, SLC25A4, ELAVL2, METTL16, CASD1, H2BC11, ZNF704, IST1, AMMECR1, KIF12, RAB27A, ENO1, SPHK2, ACVR2A,
TXNDC11, GTF3C6, DDC, NCBP3, HNRNPA2B1, TACO1, PORCN, ST7, GTPBP10, ATE1, USP9X, FAM53C, STX6, SEPTIN6, EML3, NDUFA6, PMVK, SQLE, FRZB, ZFAND6, CSNK1G2, UTRN, LLGL1, NAT10, SULT1A1,
EEF2, OVOL1, SACK1D, CLRN1, TAS2R38, TBC1D13, HAND1, SNRPD2, CXXC1, VRK1, HBS1L, BCL2L1, GPX3, TIPRL, FERRY3, STRA6, GATA3, KNSTRN, ZNF668, OPA3, RMP64, TM9SF4, CDK5RAP2, DCAF12, GSTO1,
SEC23B, LPAR6, STK25, RAI1, ADH7, ZNF496, THBS1, KHNYN, PCDHGC4, GATA6, IL6, TFCP2L1, ID4, KAT7, TNFRSF9, AQP8, GHRH, BCDIN3D, ECH1, FITM2, STN1, GLUD1, TMPRSS2, C12orf60, QKI,
GLO1, RPL7, SPRED2, B4GALNT3, BCL2L11, ESYT1, PSMB5, UMPS, RFFL, ZSWIM1, ZFP28, ZCWPW1, SELENOK, FLRT2, TSKS, MYEF2, CYTH2, CSRP1, DNAAF9, FRYL, MTMR9, PPP1R17, HEXIM1, ZNF451, SCD5,
TTC41P, MARCKS, SRI, SSR3, POGLUT2, RAP2B, ALAD, SIPA1L1, TMSB10, FEN1, PRKAB1, GTF2A1L, MB21D2, ASPH, CALM1, GADD45A, FHIP1A, PER1, SF3B1, RASA2, IKBKB, SPOCK1, DCUN1D4, PIGR, MRPL34
